Organism: Danio rerio
Source: Gene Ontology annotations
Aspect: biological process
Evidence codes: IBA biological aspect of ancestor

Genes annotated directly (1):
- pnp6 (purine nucleoside phosphorylase 6): involved in, IBA

GO term: inosine catabolic process
The chemical reactions and pathways resulting in the breakdown of inosine, hypoxanthine riboside, a nucleoside found free but not in combination in nucleic acids except in the anticodons of some tRNAs.
Identifier: GO:0006148
Synonyms: inosine breakdown; inosine catabolism; inosine degradation
Parent terms: is a inosine metabolic process; is a purine ribonucleoside catabolic process
